Skin-smooth Muscle Cell
Homo sapiens, Enrichr library Tabula Sapiens

Set type: marker genes of a cell type
Resource: https://tabula-sapiens-portal.ds.czbiohub.org/

Genes (100):
B2M C11orf96 CALD1 CEBPD DES DSTN EEF1A1 EIF1 FAU FOS FTH1 FTL GADD45B GAPDH H3-3B HSP90AB1 MT-ATP6 MT-CO1 MT-CO2 MT-CO3 MT-CYB MT-ND1 MT-ND2 MT-ND3 MT-ND4
MT1X MT2A MYH11 MYL6 MYL9 NACA PDK4 PNRC1 PTMA RHOB RPL10A RPL11 RPL12 RPL14 RPL15 RPL18 RPL18A RPL19 RPL21 RPL23A RPL26 RPL28 RPL29 RPL3 RPL30
RPL32 RPL34 RPL35A RPL36 RPL37 RPL37A RPL39 RPL41 RPL5 RPL6 RPL7A RPL8 RPL9 RPLP1 RPLP2 RPS13 RPS14 RPS15 RPS15A RPS16 RPS18 RPS19 RPS2 RPS21 RPS23
RPS24 RPS25 RPS27 RPS27A RPS28 RPS29 RPS3 RPS3A RPS4X RPS5 RPS6 RPS7 RPS8 RPS9 S100A6 SOD2 TAGLN TPM2 TPM4 TPT1 TXNIP VIM YBX3 ZFP36L1 ZFP36L2
